Set: MJ
Species: Homo sapiens
Database: Harmonizome dataset DepMap CRISPR Gene Dependency
Description: Mature T and NK Neoplasms cell line (Cancer Dependency Map)
Link: https://depmap.org/portal/cell_line/ACH-000077
Set type: cell line
Association: gene-cell line associations by sensitivity of cell line to gene knockdown
Measurement: relative cell proliferation

Genes (1265):
FZD6, SLC2A9, FAM120B, RBMXL2, SERPINB13, PDE4B, IGFBP2, NFKBIZ, IRAK2, SEZ6L, IL2RG, APOBEC3D, STK32C, OR56A3, PTGER4, PDIA2, CARD19, SOCS1, TNFSF4, BTBD1, ZNF70, CAPN12, CASQ1, SFXN4, DPP4,
SLC5A4, CACNA1F, HCLS1, MKX, SMPD1, CELF2, CDC14A, CALB1, OR9Q1, GALR3, ZNF329, ADAM8, GNMT, UBTD1, LIMK1, NRG4, HACD2, ARL4C, IQCJ, ZNF397, STX12, POM121L2, CTF1, CD109, RAB11FIP5,
P2RX5, JAK3, ZBTB37, ETS1, CELA2A, RGCC, SLC68A1, KLHL29, PURA, PLAT, GABBR1, SLC39A8, FEZ1, GOPC, JAKMIP1, HMHB1, PTGIR, KRTAP3-1, URAD, RUNX3, TLX1, DCLRE1A, SCN1B, MCF2L2, PEAK1,
ADCY6, TMEM178B, P2RX1, LDLRAP1, CCDC182, EEIG2, EPB41L4A, HRH1, BAIAP2L2, ZNF565, AMACR, RARA, C15orf61, RTN4R, CA3, RAB5A, GGACT, ASIC4, SAYSD1, TMEM41A, CPEB4, CFAP184, HIP1, ACP1, SIT1,
MAP3K8, ANGPTL6, JMJD8, ST6GALNAC3, CHAT, CHAC2, SDS, REG1A, SYNJ2, RGS21, RHOU, DEK, PADI3, MOV10L1, GPRASP1, CHST14, MGAT4B, NKX2-3, UCHL3, TAAR8, NUP42, IKZF3, CORO1A, PPID, HLTF,
SYNE3, LY9, ALX4, PLA2G1B, GATA2, STAC2, TPSD1, NSUN6, HLX, VASP, ZNF512B, ZNF367, LRRC57, COL25A1, GNPTAB, DRAXIN, SLITRK6, IFT70A, VSTM2B, RXRG, SLC66A2, SIGLEC1, ABHD17C, CD28, SLC27A2,
REG3A, KIR2DL4, B3GNT7, ZNRF1, GPBP1L1, MAP1B, CACNA1D, DUOXA1, IGLL1, PGRMC2, ANKRD44, DLGAP2, SOX4, IL17RB, FCAMR, GNG10, E2F4, DEF6, CHST13, PMP22, TMEM231, ANKMY1, CAMK1, BANK1, MEGF6,
SFRP2, ARHGAP45, H1-5, DNAAF3, MTDH, TMX1, IRF2BP1, MLH1, KLF14, SP110, PLPPR1, IL26, CPN1, ASAP3, MASP1, RASL11B, GCLM, DTX3L, DDO, GALNT9, ERAP2, PTHLH, SULT1E1, HAGHL, LAMTOR5,
USP4, SVIL, FSD1L, EPB41L3, LRAT, RNASE10, SPINK7, CFHR2, MAGEF1, DBNDD2, KRTAP19-4, CD83, TMPRSS11D, TRIM25, SIRT3, BLOC1S3, PRKCD, SYNE4, SETD9, CRISP3, STK35, HECTD3, TEKTL1, COLGALT2, SELE,
CYLC2, ACTRT3, OR5B2, SLC8A1, NSMF, TNC, NDUFA7, TERB2, RAB24, PIF1, SLC36A3, CHST11, TMEM63A, CD37, CBS, DSE, HOXC4, GATM, FOXL1, TMEM130, ZBTB24, RAB11FIP3, KMO, ZFP42, USP43,
C10orf71, MAL, P2RY13, PRDM14, EDC3, CCL5, N4BP3, DOCK8, MFSD8, ZNF428, PPP1R3B, TYSND1, C10orf88, BAIAP2L1, RIMBP2, ZSCAN9, OLFM1, CD72, TBC1D1, FAM174C, CCDC159, ZNF182, DYRK3, CTNS, RELCH,
PIP4P2, KAZALD1, ZNF653, VWA1, FER1L6, KRTDAP, SPINK1, CASP9, ELOVL7, ITGAL, OR1L6, MYT1L, TMEM43, IFNL3, ID2, TBC1D23, FAM217A, JAK1, PRKCSH, BEST2, IGFBP1, CYBC1, FMO3, PPP5C, MARCHF4,
LCT, NHSL3, PHF21B, FCHO1, AFAP1L1, N4BP2L2, PLIN5, TSHR, IL9R, MSANTD2, PIP4K2A, IQGAP2, HOXB7, SLC31A2, EGFL8, MLEC, SDCBP2, PCDHGA3, B2M, ATP13A2, TAC4, CYB5R1, TMEM247, MIEN1, PROCR,
GNRHR, ACTC1, IKZF1, HOXA10, ID1, LONRF1, SDC3, SLC45A4, TMC4, ZMIZ1, TMC6, TRMT1L, ACSL6, HPGD, SREBF2, BSCL2, BCL7C, SCUBE1, SNX18, ADRA1A, FAM241A, LAT2, GPR183, TAF11, BOK,
CLDN25, HMGCL, COL5A1, STAT5B, HACL2, ASB17, KRTAP20-2, AMFR, ABR, FAM24B, GRIK2, SIGLEC9, C1QA, SETD4, PLCB1, LZTFL1, FBXO2, PTH2R, EPHB1, SH3YL1, CIDEC, GHDC, EIF2AK2, PPIAL4G, FRRS1L,
SHCBP1L, AREG, EVX1, PEG10, RAET1L, OPN1LW, BCOR, LRRCC1, POU3F1, GRM3, STEAP1B, DCAF12L2, VCPKMT, EDEM1, TMIGD2, PPP1R18, REL, GALE, PTS, CA7, EGR1, CSMD3, RAP2A, RERGL, AHR,
RBP5, SLC22A2, CHSY1, MCAT, MAPK3, DUSP12, DOCK2, NFKB2, CEBPA, MS4A10, PBK, XIRP1, SH3BGR, EFHD2, PARP12, ANO8, NFKBIA, AIP, MAP2K2, GAPVD1, ZDHHC22, SVEP1, NPFFR1, TRPC6, ATP5MK,
LSMEM2, MYOF, STEAP1, CREB3L4, RFX8, SPSB1, APPBP2, FMNL2, PNPLA1, CCDC136, UTRN, ANGPTL8, NTS, XPNPEP2, CCND2, BCL9, HGH1, OR9G1, ZP4, GIMAP5, MESP1, WDR6, VWCE, BAX, CDKN2C,
ABCD1, IRF4, ITIH2, ICMT, ITPR1, TMEM14C, TPK1, RC3H1, PNMA2, MSL2, PDGFA, ESX1, SDF2L1, HES1, ARL8B, RSRC1, RPEL1, ZBTB47, ZBTB3, WASHC3, PDP2, HRCT1, TAPBP, RBBP9, VSIG2,
SAMD5, TCEAL2, MGAT2, TTC19, CYB5D1, EPHA1, PACS1, BBX, MYH8, OR6C1, CXCL17, CLDN9, IDUA, RASL11A, FAM174A, REXO1, SOX18, CTAG2, NFKBID, HBD, EPHA2, TCF21, DPYSL4, MGMT, DMRTC2,
C16orf95, C21orf91, CRISPLD1, SERPINB1, MOSPD3, UGT1A4, PPM1H, DEGS2, BIRC7, SLC25A15, MATN3, RNASEH1, DMP1, PIRT, PDIA6, TAF4B, MYO15A, DGUOK, KLHL18, SH3TC1, TOR1AIP1, OR2T6, TMEM192, SH3BGRL2, C11orf91,
IWS1, EIF2AK3, RNF34, BICRAL, PON2, CRISPLD2, REG1B, OR51F2, LTBP1, TNFAIP1, TMEM184B, MAPK15, ABHD15, TRIM47, ZBTB6, SC5D, NFKBIB, FBXO39, ALKBH7, FOXE1, MAGT1, SIRT2, RPUSD1, C9orf85, MRM1,
PLEKHA7, LTC4S, PTPRF, C21orf58, SH3PXD2B, TTLL10, LTB4R, CHST7, ZNF500, RAI14, USF2, PSMB10, LYPD3, CACNA1G, CYP2C19, OR10G9, NDUFA12, ERCC4, CCSER1, SELENOT, PSMD5, LY6D, IGFBP4, ARHGEF19, THEM6,
UBXN1, EPHB6, ZMYM3, DIP2C, RPS6KA4, EBP, PRR15, TAS2R3, TCTN2, HAPLN4, SIGLEC10, COL6A1, ROPN1L, RNF138, TMEM37, GDAP2, FXYD1, PBX4, DOCK4, RSAD2, RHNO1, PEX16, WDR44, RNF10, ZNF503,
CILP2, SCARA3, MAST4, HSPB1, SLC23A3, TPD52L3, PDSS2, LAMA1, SH3GL1, FES, ING5, KLRC3, RGS11, MPHOSPH8, PPP6R2, PKHD1, MDH2, ANKRD42, STK24, TGM6, ERO1A, TSPYL4, CMTM4, FCGR2A, AZIN2,
ADH1B, KRTAP13-2, BCLAF3, ETFA, TRIM33, SH3KBP1, GABRP, DFFB, FCRL5, SCO2, SLC35A4, OR10H5, SPINT1, CMTM7, IRF2BP2, RAB11A, TSPAN13, ITGB7, OR10H2, ZBTB45, MIDN, KRTAP9-1, FANCF, HCRTR2, SYNE1,
LYSET, LCN9, FUS, ZFPM1, DDX4, S100B, SEC22C, C19orf38, CCDC22, ELOA, LHCGR, TGFBRAP1, MAN1A2, XCL1, ZFYVE9, PCDHGB4, GRXCR1, CCDC9, MARCHF10, GOLGA7B, WASHC5, TXK, XK, MTUS2, ZNF385A,
KCNJ11, ZFAND1, PRKCG, ANKHD1, ESYT1, TMEM208, AGRN, GALNT4, PRRC2C, KCNJ6, CLDN22, KRT37, SCO1, A4GNT, MBD1, GP1BA, ABTB1, ANKRD13D, NTF3, TRIM56, PPCDC, H3C10, CA13, IRS4, CERT1,
DTD2, CDC42EP5, DGKI, PRL, TMEM260, SHF, GAGE12H, TPGS1, ARPC5, BRK1, PLPP2, KLHL32, SOCS3, TBC1D17, CCNT1, BAIAP3, OR1J2, HSD17B11, TECR, MYF6, ADGRE2, POMGNT1, ZDHHC7, MYB, ELOVL5,
MAPRE2, ATP6V1G2, FGF10, ECE1, CAAP1, ZBED3, EMC6, SSTR2, CYP4F2, TNNI3K, ARSA, NACAD, GHRL, HBEGF, RIPPLY2, FAM43A, CFI, OAF, RAC2, TMED1, KLF10, LRRC38, ETNK2, BTBD17, LIPT2,
OR11H4, TFPI2, UBAC2, FKBP1B, TENM1, ATP12A, RADX, SDCBP, HNRNPR, PILRA, COX6B2, LY6G6C, FBXW10B, TPST1, CLEC1B, MON1B, RGS7BP, SHISA7, OR2T12, DYNC1I1, NHERF4, TOPORS, MVB12A, PON1, ZNF326,
PRF1, ZNF540, SLC28A1, XKR7, MORC3, VSX1, ZNF764, COMMD8, RAPGEF6, BATF3, ARRDC1, CIB1, PET117, TERF2IP, DNAJC22, CNIH4, DBX2, TBC1D10A, RITA1, COX8A, KCNK1, MYH7, IDH2, TULP3, CADM3,
CARD6, FBXO28, MOB3B, SYCE1L, DAZL, PURG, LDAF1, IL1RAPL2, ENPP1, MAGEB4, TRPC5, KCNQ2, UQCR11, PENK, DISC1, KCNK12, CEMIP, IFNW1, SIX5, FRMD3, ALAS1, ORMDL2, SLC8B1, SNX8, UBXN4,
KCNJ3, ALKBH4, IFT57, PSAPL1, CAPN11, R3HCC1, CLDN17, LRFN3, PRRT2, RRP36, TNNC2, GRIN2C, IGSF11, CDH24, PKNOX2, ARMC10, QRICH1, PSMA8, OXTR, ABCA13, LIMS2, ARHGAP9, FAAP100, UBE2K, MARCHF2,
MARCHF11, SLC26A2, SLC20A1, RNF212, CDNF, CARF, ZFP36L2, DDX25, ORAI3, RUNDC3A, KPLCE, CDCA4, SERPINB3, CBX6, SPNS1, GDAP1L1, TMEM144, GBP4, RPUSD3, SERPINA6, ZNF485, ACOT2, MRFAP1L1, MYG1, MED25,
PSMB9, OTOF, C1orf198, PPIF, ICAM3, RASIP1, ENPP7, MC2R, BFSP1, JUNB, TMEM145, OXNAD1, CTSC, SMIM7, MBLAC2, HLA-F, ZNF44, KRT34, PSPC1, FUOM, TGFB3, CNFN, RUNX2, NIPSNAP3A, HSDL1,
CBFB, CP, PLPP6, EED, NCAN, TADA2B, EIF5AL1, CITED4, TWIST1, NAGLU, INTU, CYB561D2, TSHB, AK2, COX7A2L, HOPX, AKIRIN1, STXBP1, PPP1R9A, CHIT1, ELOVL1, SMAP2, PPP1R3E, B3GAT2, PALM,
UQCC3, DENND4B, COQ5, ALPP, ARMH2, ETFRF1, DPY19L4, NRSN1, KRABD2, UPK1A, TMEM54, HNRNPUL2, GMCL1, EPHA3, LSS, HMGXB4, CDKN1C, TMEM101, CD99L2, TSFM, RNF185, POLB, TRIM23, LRP12, NFKBIL1,
SRRD, OR4C11, KCNA3, SKAP1, ADD3, GNG11, GATC, IRAK1BP1, RP1, ATXN7L1, GFRAL, NDUFC1, COA3, SAMD10, NEUROG1, KCNK4, ITM2B, PMFBP1, GPR84, TIMMDC1, PIK3IP1, LIPN, PPM1E, OR1N2, HOXB6,
ZNF552, PLIN3, SHISA2, MINDY2, PBX2, TMEM201, OR2Y1, CA6, TMED9, STOX1, NTRK3, C5orf47, PKIA, ANKRD65, DCD, C8orf76, OR10Z1, LY6E, ATP1B3, PCDHB13, DLG2, CD38, THUMPD3, CRYGD, PANX2,
ZSCAN2, OTOA, GIMAP2, FGD3, RCHY1, OR2C3, LIN7A, ROS1, OR52I1, NDUFS3, NISCH, LMTK3, COPRS, DPH2, ADRA2B, EPB41L1, ZNF688, MS4A6A, TRPM3, RNF181, NCMAP, GPR156, SUN3, ANKRD34C, TSPAN31,
RABIF, MKRN2OS, ATP2B2, LRRN3, MARCHF6, JPT1, DYRK1B, MEGF10, PATZ1, PDX1, KLRF1, WNT5A, UBAP2L, RHBDL1, C1QTNF7, PMM2, KCNH3, BPIFB4, KRTAP26-1, SPX, BMF, ZFAT, NDUFA1, C1GALT1C1, PNPLA7,
GPR27, EBPL, DGKB, KRTAP5-5, C1QL3, ABCB1, TRPM8, SLC23A2, CCDC13, GCHFR, FRAT1, TRIM61, GPER1, STPG1, NDUFB11, CDCA3, PAPLN, LNPK, PYURF, PLAGL2, IZUMO4, ATRX, GABRA2, KCNC4, PUS3,
ERI3, MBP, ZNF587B, PPIH, PRXL2C, TIGIT, DNAAF5, FGF2, PGPEP1L, KDM5A, ART1, RCAN2, OR52E8, FBXL16, CAVIN3, BEND7, OR5W2, IER5L, FAM234A, FILIP1L, SAFB2, AQP1, TMEM45A, FLT4, NOX5,
KLK14, CHD6, RDH11, GRID1, COL27A1, WDR62, RHCE, CPOX, EBF2, PLPPR3, DUSP22, NTM, CST4, FSHB, HEPACAM2, RHO, PRSS12, MPP1, TAF3, MMP16, H4C13, PSMC3IP, HCAR1, LAIR2, NT5C1B,
TRIM63, NR2F6, JPH4, RNF19B, TAFA1, KRTAP4-3, H4C3, YPEL3, NSMCE4A, IL17RC, CUTA, VSTM4, DSG3, SREBF1, CAPN2, TATDN3, CASKIN1, CS, BTBD6, TGFBR3L, LCE1D, TLE1, FGG, HES2, CMC1,
GATD1, ANAPC13, DNAJB4, AQP4, CCDC71L, TSPOAP1, PAPSS1, SULT1A2, ENTPD1, H3C3, DARS2, PPP1R27, GADD45GIP1, COQ3, OLFML3, ZNF845, MALT1, PTGS2, ARL6, ABHD5, SUSD6, LYG2, LIN9, MRPL48, USHBP1,
PARP8, MTO1, H1-10, RBM38, WFDC10A, NAF1, H1-2, SALL3, TTLL2, ACSS3, OR4B1, NOG, HGF, CHI3L2, KRTAP5-6, MYBPC2, NME3, TCHH, TAF13, NBEA, SLC27A5, PAK6, PABIR1, SMAGP, SEC24B,
GNLY, DNAJC1, STK32B, KRTAP21-2, POTEE, RAB4A, MAP7D1, KCNH6, BRIP1, CGGBP1, SYNCRIP, WASHC2A, AGR2, ZEB2, PCNT, LILRA2, BEND3, MRPS28, BDH2, NRGN, SNCG, POLD4, TEX47, CREB3L1, GSN,
SCOC, LAGE3, QSOX2, HSD17B12, BPNT2, H4C2, GLIPR1, NDUFAF6, ZNF865, CACNB1, SOX3, CCDC160, NTSR2, FBXL6, TMEM18, TMEM233, TRIM9, MIPEP, TGIF2LX, FUZ, PARD3B, RGS16, ACER1, MTRF1L, UQCR10,
ARLN, TM4SF5, SIGLEC11, PTN, KIAA1217, BRWD3, RWDD2B, RAC3, ZNF766, CYTIP, MSI1, STOML1, NCBP3, PPM1D, MICAL3
